# negative regulation of striated muscle contraction

Organism: Mus musculus
Source: Gene Ontology annotations
Aspect: biological process
Evidence codes: IEA electronic annotation; IMP mutant phenotype; ISO sequence orthology; ISS sequence or structural similarity

Any process that stops, prevents, or reduces the frequency, rate or extent of striated muscle contraction.

Genes annotated directly (4):
- Arg2 (arginase type II): involved in, ISO
- Atp1a2 (ATPase, Na+/K+ transporting, alpha 2 polypeptide): acts upstream of or within, IMP PMID:11507009
- Atp2a1 (ATPase, Ca++ transporting, cardiac muscle, fast twitch 1): involved in, ISS; ISO
- Grk2 (G protein-coupled receptor kinase 2): involved in, IEA; ISO

Further genes annotated to more specific terms (6):
- Adrb3 (adrenergic receptor, beta 3)
- Zc3h12a (zinc finger CCCH type containing 12A)
- Bin1 (bridging integrator 1)
- Pde5a (phosphodiesterase 5A, cGMP-specific)
- Adcy10 (adenylate cyclase 10)
- Sri (sorcin)

Identifier: GO:0045988
Synonyms: down regulation of striated muscle contraction; down-regulation of striated muscle contraction; downregulation of striated muscle contraction
Parent terms: is a regulation of striated muscle contraction; is a negative regulation of muscle contraction
Regulates: negatively regulates striated muscle contraction
Child terms with annotated genes: negative regulation of cardiac muscle contraction (6)
